Relations of Homo sapiens ING3 in MSigDB transcription factor motif sets, through Pathway Commons

ING3 has its expression controlled by AHR; ATF2; CDC5L; CEBPA; CREB1; E2F1; E2F4; FOXA1; FOXF2; FOXJ1; FOXQ1; GATA1; HIF1A; MSX1; MYB; PAX2; PAX4; POU3F1; RB1; RREB1; SP1; TCF3; TFDP1; TFDP2; TLX2.
ING3 has its expression controlled by TP53; YY1; ZEB1.